# ZNF485 (zinc finger protein 485)

Organism: Homo sapiens
Source: ChEA3, Enrichr query co-occurrence library
Content: the 300 genes that most often appear with the factor in gene lists submitted for enrichment analysis

Co-occurring genes (297):
POLR1B, ZNF239, EGR1, MYC, POLR1G, BHLHE40, TWNK, HOOK2, NCOA3, GDF15, HOOK1, CHEK2, POPDC1, AURKB, KLF4, RRS1, PMAIP1, FOS, LRIG1, TFAP4, THNSL1, DDIT4, CXCL8, ABCB1, E2F5,
PKN1, DDR2, PXDN, SGK3, PPRC1, CDCA7, ZNF232, RGS2, ID1, TMEM177, POLR3G, TRIB3, PRIM1, GTPBP4, SGK1, SLC7A5, DUSP6, WDR3, E2F8, BIRC3, ID3, DEPDC1B, TSEN2, CCDC86, STEAP1,
RRP12, GATD3, IER3, NLE1, RPP40, DUSP5, ZNF616, PUS1, IL7R, DDIAS, ENC1, DHX15, SLC25A19, MLF2, CCND1, VSIG2, PPARGC1B, JUN, IFIT1, FANCA, PUS7, ADM, PCDHB16, DDX21, SPRY1,
PFAS, HHAT, RRP15, THBS1, MELTF, XRCC2, FOSL1, ZNF572, DPH2, NFE2L3, GNPDA1, ZNF573, RHOB, DSCC1, COA7, PLPPR3, ATF3, DPH5, GEMIN5, EDN1, TIMM8A, DTL, FJX1, PRNP, LRP8,
CDC25A, ID2, DLGAP5, ZNF691, ADAMTS1, SMIM29, ZFP69B, JPH1, TXNIP, KLF6, MARS2, WDR12, NR4A2, BUB1B, NOL6, DUSP10, SERPINB8, GPATCH4, CCN1, FZD9, BEND3, HDAC9, CELSR1, TRIB1, IFIT3,
NOLC1, MCM3, RPL22L1, TTF2, LCOR, BTG2, CCNE2, ADORA2B, PLAU, BCL6, FEM1C, ELOVL6, CPA4, UNG, RSL1D1, STC2, WDR35, ZFP36L2, ZNF138, ZNF649, CDKN1A, SLCO4A1, CHAC1, MAT2A, CITED2,
PAK1IP1, THBS2, ZNF32, ITM2C, FHL2, SOCS2, PHLDA1, BCL11A, PLK2, MSH2, PDSS1, SLC7A11, SLC16A6, LIF, IRF1, TGFBI, DKK1, ZNF33B, ZNF607, PAICS, PTGS2, ALDH1B1, NR3C2, NRP1, ZNRF3,
MYBBP1A, NOP16, BRIX1, NEURL1, PTP4A3, AEN, XK, MTHFD1L, MYB, PLD6, TRIP13, ABLIM1, FAM111B, MCM10, LPAR1, URB2, ARHGAP42, GADD45B, SERBP1, DCTPP1, DPYSL2, DDIT3, VEGFA, HBEGF, ZNF583,
ZNF680, SPRY2, PDPK1, IFI44, PRMT3, DUSP4, WWC1, SACS, ETS2, VARS1, NOC3L, ZNF420, SLC25A15, TRAF3, EMP1, PPIF, NUDCD1, MX1, WDCP, ZNF107, ZNF786, ZNF37A, NOP56, CXCL10, QTRT2,
DUSP12, TGIF1, ZNF202, ZNF423, SLC2A1, PRMT6, DEPDC1, NFIA, ATAD5, BIRC5, MTHFD1, WDHD1, AMIGO2, ZNF594, CCN2, LYAR, PRDM1, E2F7, GNL3, KLF10, PRICKLE1, MCM4, LONP1, MSH6, FERMT1,
MGLL, IRS2, HMOX1, CDK1, NFKBIZ, CGAS, MFSD2A, BCL2, DNMT3B, SUV39H2, HPDL, CDK6, OAS2, SLC16A9, TNFAIP3, METTL1, CD83, ZIC2, LRATD2, KIF11, ZNF480, OAS1, EFNA2, CDCA8, KIT,
CAV1, NARS2, ETS1, ZBTB24, CLDN1, CYP1B1, TAF1A, TRIM22, RGS16, PSRC1, ALKBH2, PDCD2L, GPT2, MLKL, MRPS7, PGF, EEF1E1, WDR43, MAP3K8, HELLS, KIAA0040, ZNF551
